Relations of Homo sapiens LRRC20 in MSigDB transcription factor motif sets, through Pathway Commons

LRRC20 has its expression controlled by EBF2; LEF1; MAZ; MEF2A; RORA.